positive regulation of flagellated sperm motility
Bos taurus, Gene Ontology annotations

Any process that activates or increases the frequency, rate or extent of flagellated sperm motility.

Identifier: GO:1902093
Parent terms: is a positive regulation of cilium movement; is a regulation of flagellated sperm motility; is a positive regulation of cilium-dependent cell motility; is a positive regulation of reproductive process
Regulates: positively regulates flagellated sperm motility
Child terms with annotated genes: positive regulation of flagellated sperm motility involved in capacitation (2)
Aspect: biological process
Evidence codes: IBA biological aspect of ancestor; IEA electronic annotation; ISS sequence or structural similarity

Genes annotated directly (8):
- CFAP69 (cilia and flagella associated protein 69): involved in, IEA
- IRGC (immunity related GTPase cinema): involved in, ISS
- OR4M1 (olfactory receptor family 4 subfamily M member 1): involved in, IEA
- PRDM14 (PR/SET domain 14): involved in, IEA
- RNASE10 (ribonuclease A family member 10 (inactive)): involved in, ISS
- TACR1 (tachykinin receptor 1): involved in, IBA
- TACR2 (tachykinin receptor 2): involved in, IBA; IEA
- TACR3 (tachykinin receptor 3): involved in, IBA; IEA

Further genes annotated to more specific terms (2):
DEFB1, IQCF1
